Relations of Homo sapiens NCBP1 in MSigDB transcription factor motif sets, through Pathway Commons

NCBP1 has its expression controlled by E2F1; ELK1; GABPA; GABPB2; NRF1.